Organism: Drosophila melanogaster
Source: Alliance of Genome Resources disease annotations
Evidence codes: IEA electronic annotation

Associated genes (1):
- CG32109 (uncharacterized protein): implicated via orthology, IEA based on AAGAB (Hsa)

Disease: punctate palmoplantar keratoderma type I
A punctate palmoplantar keratoderma that is characterized by multiple hyperkeratotic centrally indented papules that develop in early adolescence or later and are irregularly distributed on the palms and soles.
Identifier: DOID:0080214
Synonyms: Buschke Fischer Brauer syndrome; keratodermia palmoplantaris papulosa, Buschke-Fischer-Brauer type; keratosis palmoplantaris papulosa; KPPP1; PPKP1; PPKP1A
Parent terms: is a punctate palmoplantar keratoderma
